Cell type: Mucosa-associated invariant T (MAIT) cell, Intestine, Colorectal Cancer
Species: Homo sapiens
Database: CellMarker 2.0
Cell Ontology: CL:0000940
Papers: Single-Cell Transcriptome Analysis Reveals RGS1 as a New Marker and Promoting Factor for T-Cell Exhaustion in Multiple Cancers. Frontiers in immunology 2021 (PMID 34956194)
Tissue: Intestine
Condition: Colorectal Cancer

Marker genes (2):
- SLC4A10 (solute carrier family 4 member 10): experiment (PMID 34956194)
- RORC (RAR related orphan receptor C): experiment (PMID 34956194)
